Organism: Homo sapiens
Source: Rat Genome Database disease ontology annotations
Further genes annotated only to more specific terms: 11057
Evidence codes: EXP inferred from experiment; IAGP association of genotype and phenotype; IEP expression pattern; IMP mutant phenotype

Genes annotated directly (27):
- RARB (retinoic acid receptor beta): EXP from CTD PMID:17549354
- XRCC3 (X-ray repair cross complementing 3): EXP from CTD PMID:22613844
- PRAME (PRAME nuclear receptor transcriptional regulator): EXP from CTD PMID:16179254
- BCL2L1 (BCL2 like 1): EXP from CTD PMID:18566236
- MMP1 (matrix metallopeptidase 1): IAGP PMID:19843588
- TGFA (transforming growth factor alpha): EXP from CTD PMID:15342401
- DPYD (dihydropyrimidine dehydrogenase): EXP from CTD PMID:19020767
- ERCC2 (ERCC excision repair 2, TFIIH core complex helicase subunit): severity, IEP PMID:26659720
- GRP (gastrin releasing peptide): EXP from CTD PMID:15342401
- SRSF2 (serine and arginine rich splicing factor 2): IEP PMID:21764905
- VEGFA (vascular endothelial growth factor A): EXP from CTD PMID:16499871
- STAT6 (signal transducer and activator of transcription 6): EXP from CTD PMID:21765211
- CEBPA (CCAAT enhancer binding protein alpha): EXP from CTD PMID:17510391
- MAPK1 (mitogen-activated protein kinase 1): EXP from CTD PMID:15342401
- EGFR (epidermal growth factor receptor): EXP from CTD PMID:12942316; IMP PMID:16467544
- RAD51 (RAD51 recombinase): EXP from CTD PMID:22613844
- CSF3 (colony stimulating factor 3): EXP from CTD PMID:7692001
- MAL (mal, T cell differentiation protein (MAL blood group)): EXP from CTD PMID:19445022
- GPX1 (glutathione peroxidase 1): EXP from CTD PMID:15557674
- BCL2 (BCL2 apoptosis regulator): EXP from CTD PMID:18566236
- BAP1 (BRCA1 associated deubiquitinase 1): EXP from CTD PMID:25231345
- FAT1 (FAT atypical cadherin 1): EXP from CTD PMID:23354438
- MAPK3 (mitogen-activated protein kinase 3): EXP from CTD PMID:15342401
- UROD (uroporphyrinogen decarboxylase): EXP from CTD PMID:21270338
- AREG (amphiregulin): EXP from CTD PMID:15342401
- TYMS (thymidylate synthetase): EXP from CTD PMID:19020767
- APOBEC3B (apolipoprotein B mRNA editing enzyme catalytic subunit 3B): EXP from CTD PMID:23852168

Disease: Head and Neck Neoplasms
Soft tissue tumors or cancer arising from the mucosal surfaces of the LIP; oral cavity; PHARYNX; LARYNX; and cervical esophagus. Other sites included are the NOSE and PARANASAL SINUSES; SALIVARY GLANDS; THYROID GLAND and PARATHYROID GLANDS; and MELANOMA and non-melanoma skin cancers of the head and neck. (from Holland et al., Cancer Medicine, 4th ed, p1651)
Identifier: DOID:9006169
Synonyms: head, neck neoplasms; Head Neoplasms; Neck Neoplasms; UADT Neoplasm; UADT Neoplasms; upper aerodigestive tract neoplasm
Parent terms: is a Neoplasms by Site
Child terms with annotated genes: head and neck cancer (1993); Esophageal Neoplasms (5805); Parathyroid Neoplasms (4); Thyroid Neoplasms (8602); Otorhinolaryngologic Neoplasms (254); Facial Neoplasms (8); Mouth Neoplasms (269)
